Transcription factor: ZNF211 (zinc finger protein 211)
Species: Homo sapiens
Database: ChEA3 tissue library, osteoblast
Content: genes co-expressed with the factor in samples of this tissue

Co-expressed genes (300):
ZNF251 INHA ADCY6 SLC12A4 SMARCD3 CCNL2 ZNF692 NRBP2 FBXO9 LPAR2 STK36 GBA2 ZNF767P TMEM63A DMPK LENG8 CLK2 RHBDL1 PON2 RBM5 STX16 ZNF862 SEC31B LCAT TUBGCP6
HERC2P2 KIAA0319L GABBR1 EP400P1 RP11-419C5.2 S100A1 MAN2C1 IFFO1 ACAD11 IL18BP FHIP1B RP11-793H13.10 RP4-800G7.2 GNB3 AHSA2P PRPF39 IZUMO4 CD27 MZF1 YJEFN3 ZNF224 BTBD19 OSBPL7 CALML6 SUPT7L
CD46 ABCC5 NXF1 NSUN5P1 MICALL2 RNF207 ZNF337 MMP25 USP20 AP1G2 TMEM175 ZNF783 DGKQ NISCH FAM193B GLI4 MAN2A2 MSL1 ZBTB48 TBC1D3B OGT EME2 CES4A RNF146 TNFRSF25
AF011889.5 MBD1 GOLGA8B TUBG2 GSDMB ANGEL1 CRAMP1 RGL4 INTS3 NEIL1 RBM6 CSAD PAN2 SLC26A10P FAM156A SPG7 ADAMTS13 TBC1D3L TRPM4 PILRB SRSF11 TTLL3 ZNF514 AGAP4 TMEM178A
TAFAZZIN HOOK2 BEST4 NPR2 ZFC3H1 TEPSIN ZNF276 ZNF248 PHLDB1 D2HGDH LDLRAD2 TNK2 NOXA1 FAM219B LMBR1L APBB3 PTPRM DCAF8 PKD2 ANKRD23 IDUA LUC7L TBC1D10C TMEM234 LSMEM1
BTN2A3P AGAP6 ZNF630 PLXNA3 SAXO4 POMT1 BAZ2A MFGE8 ITIH4 ZNF671 MTMR11 CICP14 CLDN15 TM9SF4 PPIEL RP4-583P15.15 ASB16 ZNF550 BDH2 EZH1 PIGG SPPL2B STAG3 ARPC4-TTLL3 CDK5RAP3
LZTR1 NPIPA1 CCDC146 GON4L SLC46A1 PNISR MYL5 RP11-411B6.6 PKD1P6 QRICH2 KHNYN MAPK8IP3 HCN3 VAMP1 POLG2 STAG3L5P RP11-949J7.8 ZNF160 RP13-104F24.1 C8G SLC16A8 NEURL4 ARHGEF17 GDPD3 SLC25A27
HPX ADAMTS10 CALCOCO1 HDAC10 GTF2IP1 MARCHF6 DCAF5 VPS9D1 LRP10 KLC1 GGT7 TSNAXIP1 C3orf62 ACIN1 INPPL1 ZBTB40 FNBP4 KIFC2 PKD1 CBLN3 MST1 TRAF1 GOPC KHDC4 SUGP2
BTRC ZNF182 ASIC3 RP11-927P21.5 PHKA2 ACAP3 PRPF40B NPDC1 CH17-258A22.4 RPS4XP16 LTB4R SPIN3 DYNLT4 FCHSD1 ABCC10 PBXIP1 MROH6 PABPC1L NCSTN WDR27 LTB4R2 RP5-966M1.6 WSB1 RPL9P29 GPT
GCNA SULT1A2 PKD1P1 CRYGS ECHDC2 GGA3 TEN1-CDK3 NAPSA NFRKB TMEM8B RP11-295P9.13 NDST2 SYNGAP1 CEACAM19 RRN3P1 RNF215 ITFG1 HSF4 UNC50 AC234582.1 CDC42SE1 CCDC78 VPS39 EIF4A2 SRRM2
CREBZF RP13-104F24.3 ZNF577 TBC1D3P5 TMEM198B POGZ DMWD ZGLP1 ADCY10P1 RABL2A CHKB SERINC3 RBM39 PLPP5 SH2B1 IKBKB PHYKPL RP11-488L18.4 RHBDF1 ARGLU1 TBC1D20 WASH5P MAST3 RP11-100G15.7 ADAMTS7
ZNF547 ZNF600 ARSA SGSH LIME1 CTD-2224J9.8 RP11-574K11.31 CCDC120 NBPF15 ZNF419 HECTD4 ACP2 DTX3 RP11-45M22.4 ZNF418 ENGASE CATSPERH RSRP1 CTC-281F24.5 ALS2CL ZNF528 LMNTD2 STIMATE-MUSTN1 AHDC1 ZNF302
